Organism: Homo sapiens
Source: miEAA, NPInter mature

microRNAs (43):
- hsa-miR-106a-3p
- hsa-miR-106b-3p
- hsa-miR-1205
- hsa-miR-125a-3p
- hsa-miR-125b-1-3p
- hsa-miR-125b-2-3p
- hsa-miR-1261
- hsa-miR-1272
- hsa-miR-137-3p
- hsa-miR-17-3p
- hsa-miR-186-3p
- hsa-miR-187-3p
- hsa-miR-188-3p
- hsa-miR-190b-5p
- hsa-miR-20a-3p
- hsa-miR-20b-3p
- hsa-miR-221-3p
- hsa-miR-222-3p
- hsa-miR-302a-3p
- hsa-miR-302b-3p
- hsa-miR-302c-3p
- hsa-miR-302d-3p
- hsa-miR-302e
- hsa-miR-3148
- hsa-miR-3167
- hsa-miR-372-3p
- hsa-miR-373-3p
- hsa-miR-374a-3p
- hsa-miR-4319
- hsa-miR-493-3p
- hsa-miR-519d-3p
- hsa-miR-520a-3p
- hsa-miR-520b-3p
- hsa-miR-520c-3p
- hsa-miR-520d-3p
- hsa-miR-520e-3p
- hsa-miR-520f-3p
- hsa-miR-526b-3p
- hsa-miR-876-3p
- hsa-miR-877-3p
- hsa-miR-92a-1-5p
- hsa-miR-93-3p
- hsa-miR-940

microRNA set: ATXN1
